Organism: Homo sapiens
Source: Enrichr library Azimuth 2023
Set type: marker genes of a cell type
Resource: https://azimuth.hubmapconsortium.org/

Genes (9):
- RAG1 (recombination activating 1)
- MME (membrane metalloendopeptidase)
- VPREB1 (V-set pre-B cell surrogate light chain 1)
- IGLL1 (immunoglobulin lambda like polypeptide 1)
- ACSM3 (acyl-CoA synthetase medium chain family member 3)
- ARPP21 (cAMP regulated phosphoprotein 21)
- HRK (harakiri, BCL2 interacting protein)
- AEBP1 (AE binding protein 1)
- SPTA1 (spectrin alpha, erythrocytic 1)

Gene set: Tonsil-L1-preB/T
